ZNF512B (zinc finger protein 512B)
Homo sapiens, ChEA3 tissue library, muscle

Content: genes co-expressed with the factor in samples of this tissue

Co-expressed genes (300):
DVL3, WDR6, LDB1, DGCR2, ATXN7L3, STRN4, TNRC18, PRRC2A, CPSF1, MEGF8, PRRC2B, TEAD3, EXOC7, ZBTB12, PSKH1, MLLT1, PYGO2, PPP6R1, ERBB2, TELO2, SOX12, NISCH, ARHGEF17, RHOT2, SUPT5H,
WIZ, CRAMP1, PBX2, SIX5, SMO, TSPAN9, PRKAR1B, SEPTIN5, CIC, LLGL1, SPPL2B, DDR1, RAI1, EDC4, ZNF362, HNRNPA0, LARP1, LRRC14, DMWD, TEAD2, CSK, SREBF2, REXO1, PRDM11, UPF1,
SYNGAP1, CYTH2, CCAR2, AGRN, FHIP2B, TSC22D4, PIGQ, FAAP100, FLOT2, ZBTB22, BCL9L, RING1, CCDC8, ARHGAP39, COQ8B, KLHDC8B, RTL6, LRFN4, HCFC1, CACFD1, SSBP3, MAPK8IP3, FBRS, HNRNPUL1, ANAPC2,
SMG5, ADGRL1, PHC1, BCL9, RNF44, ATN1, SCAF1, MED22, DVL2, RARA, PLD3, BCAM, RANBP3, TNPO2, RTL5, MTA1, PATZ1, ACAP3, LAMA5, NAA40, ZMIZ2, BCAR1, NCKAP5L, PRICKLE4, TMEM129,
COL18A1, CTDSP1, PAK4, DCHS1, KMT2B, SLC4A2, SH3GLB2, TMEM259, PIK3R2, GIT1, ZNF219, CRTC1, LAMB2, CASKIN2, PPP2R1A, TAOK2, SLC35E2B, PACS1, PCNX3, SLC25A6, SNRNP70, ARMCX6, PLEKHG2, ADGRB2, ZNF428,
PGAP6, FGD1, PGAP3, HIRA, SRF, CLCN7, TRIM28, ADCK5, PI4KA, NDOR1, MGAT3, TBC1D13, ISYNA1, TAF1C, ZNF513, CADM4, PTDSS2, NLGN3, PTOV1, TTYH3, TMEM198, AKT1, TMEM127, NECTIN1, ZCCHC3,
AJM1, RAB11B, KRABD3, FAM168B, MGRN1, ZNF48, UBTF, ARHGAP23, PRMT6, SCAP, ZNF384, VASH1, ADD1, ARHGAP1, JUP, INPP5E, DTX3, HNRNPUL2-BSCL2, TADA3, ZNF446, SPPL3, SSBP4, ZDHHC8, IGSF3, MARK2,
PRXL2B, CSNK1D, CBX6, MACROH2A2, MAGEF1, RALY, SAMD10, ITM2C, TPRN, TSEN54, MRTFA, ABCA2, ATG4B, BRAT1, RBM15B, RUSF1, HAPLN4, BAG6, DCAF7, OBSL1, AGAP3, RBM10, MED16, DBN1, B3GNT8,
ZNF618, ZC3H7B, USP11, DAG1, GORASP1, RNF224, NINL, MATCAP1, KCNH2, AP3D1, ATF6B, U2AF2, CIRBP, TAF6, TLNRD1, TCF3, KHSRP, SPINDOC, STK36, ARID1A, SMARCB1, EPHB3, ATP13A1, ACP2, SGSM2,
SF3A2, MIGA2, BRPF3, CELSR1, TAB1, CTC-281F24.5, ACIN1, PHF13, BSG, PHETA1, B3GALT6, RAVER1, SHC2, KIFC2, TSPYL4, FZD2, PLCG1, HGFAC, ARHGAP33, NYNRIN, CNOT3, ZNF444, POLDIP3, EVL, NSMF,
ARRDC1, ERF, ZNF629, RTL8C, SLC26A11, MAGED2, MMP15, GIGYF1, SLC25A29, RBM42, PPP1R26, AAMP, APH1A, GABBR1, NCDN, GNAS, ADAMTS13, BAHCC1, LRRC4B, EMILIN2, RTL8B, SCRIB, FBXL19, LRFN1, NDN,
UBA1, ILF3, ZMYM3, KIF26B, CABIN1, KCTD15, GATA4, CFAP410, CHST10, FAM171A2, GCK, CHERP, PIGS, SAMD1, FAM171A1, PIAS4, SALL2, SF3A1, PAQR6, ASXL1, OGDHL, SLC25A39, ZNF687, PRR12, SEC24C
